Organism: Homo sapiens
Source: ChEA3 tissue library, osteoblast
Content: genes co-expressed with the factor in samples of this tissue

Co-expressed genes (300):
SMDT1, MRPL33, BLOC1S1, ITGAE, RPL31, LAMTOR4, TZMP1, FAM229B, RPS23, COX7B, AAMDC, RPS27, GCHFR, RPL41, KGD4, CDC26, UBL5, COX7C, PTRHD1, ATP5MJ, NDUFB6, PFDN4, TMEM160, ZNF3, RBIS,
MRPL13, COX7A2, C16orf95, PFDN6, HINT2, ROMO1, LSM5, FMC1, SMIM26, DPY30, NDUFB3, NDUFA2, NDUFA1, RPS17, C5orf63, UQCC5, SELENOK, SNRPG, TMA7, SF3B6, RPL30, CFAP68, MRPS14, LSM3, C12orf57,
MRPL51, NAA38, PET100, PTPMT1, TRIAP1, IFI27L1, RBX1, H2AC25, CCDC167, COX6B1, ACYP1, ATP5MK, TMEM256, COX6C, MRPS33, KRABD1, TMEM126A, RPL37, RPL39, MCMDC2, UQCR11, ATP5PF, MICOS10, ENY2, DNAJC19,
MRPL57, BOLA2B, EEF1E1, PECAM1, COPS9, ATP5F1E, RPL39L, MRPS21, PAM16, NDUFB8, RP11-452G18.2, CWC15, ITGA2B, RPS12, NDUFS5, UQCC2, CENPW, TOMM7, NDUFS4, ECEL1P1, SLIRP, TMEM126B, RAB13, MORN2, PIN4,
AC090498.1, MRPS18C, COX14, RP11-380D15.2, RPS15A, MRPL27, SURF2, S100A13, HSCB, LAGE3, MTHFS, NDUFAB1, SELENOH, ZSWIM7, NDUFA6, EXOSC1, RP11-44M6.3, RPL37A, SNRPE, MRPS17, TOMM5, OR5BD1P, BAD, RPS24, RP3-499B10.3,
RPL32, RPL36A, MRPL53, RPS19, RAD51C, NENF, ATP5ME, CHCHD5, MRPL47, UQCR10, MAGOH, POLR2K, SEM1, TPRKB, YBEY, HSPE1, RPL26, HMGB1P17, AC092933.4, DSCR4, ELOB, NDUFB4, CHCHD1, NDUFB5, RPL36AL,
RPAIN, ZNHIT3, DDT, NDUFS6, DEMA1, MRPS28, ANAPC11, MRPL32, LAMTOR2, TEX101, NDUFAF8, GON7, UQCRH, COMMD6, COX17, TRIM7, SS18L2, CKLF, NDUFC1, KIAA1210, SIVA1, GTF2A2, DCXR, MOCS2, MRPL40,
TMSB15B, PRAMEF33, RANGRF, NUDCD2, TIMM8B, RIDA, MRPS22, CTRC, COX6A1, COPS5, SCAND1, IFI27L2, CCM2L, COA6, C22orf39, DYNLT2B, CKS2, NDUFB7, ITGB3BP, PAIP2B, CIAO2A, SETD9, PDCD5, RPS19BP1, RPS27A,
NUDT1, PI3, NDUFA12, VCF2, OARD1, FKBP3, DBI, POLR1H, RP11-570L14.1, TRPM6, ZMAT2, MRPL54, RPL34, SNRPF, RHOV, NDUFB1, PCLAF, OR4F17, HHATL, RAB5IF, AC012314.1, AC012314.2, AC012314.3, AC012314.4, AC012314.5,
AC012314.6, SURF1, COA5, RPL23, COA4, ENHO, SWI5, ZSCAN16, CMC2, GCNT1P5, RP11-66N5.2, CDKN3, MRPL16, CCL11, STRA13, GKAP1, GTF2H5, NEDD8, UQCRQ, BOLA3, CETN3, RP11-345J4.5, C19orf81, ATP5IF1, MND1,
ATP5PO, OAZ3, TREM2, RPP21, PCNPP2, ZRSR2, TSLIG1, COXFA4, METTL5, NFU1, MKKS, RPS18, LAMTOR5, NDUFB2, HIGD2A, USP17L6P, NDUFA3, ANAPC16, RP11-613M5.2, OLA1P2, OTOP2, OR7E156P, ZNF593, BBLN, FOXA2,
UQCRB, EXOSC3, MTND2P12, BTBD17, SVIP, AC093826.1, CMC1, MRPL34, NSA2, LRAT, RPA3, OIP5, FDX2, UQCC3, SUMO1, PRR34, RP9, PSMA2, BCAS2, RPL7, SAP18, ACYP2, IGKV1D-17, RPL17, BCCIP

Transcription factor: SNAPC5 (small nuclear RNA activating complex polypeptide 5)
